PMC10363146-41598 2023 38681 MOESM1 ESM.pdf-487-GLI1 GLI1
Homo sapiens, Enrichr library Rummagene transcription factors

Study: PMC10363146
Set type: gene sets mined from supplementary tables of open-access papers
Resource: https://rummagene.com/

Genes (27):
AGAP2 ANP32D ATP2B4 BARD1 C1QB CCL2 CD6 CHRNA6 CPA3 FAR2 FCGR2A FCGR2B FCGR2C GPR161 HK3 HKDC1 HRH4 HSP90B1 HSP90B2P IFNGR1 KDM5B KLHL29 MSR1 NLRC3 S1PR2
SP9 TESPA1
